# ZNF608 (zinc finger protein 608)

Organism: Homo sapiens
Source: ChIP-Atlas target genes
Method: ChIP-seq peaks within 1 kb of the transcription start site, averaged over public experiments; at most 1,000 genes are listed

Genes ranked by mean peak score (1000):
NPAS4, IQSEC3, XKR7, INSM2, HTR5A, CELSR3, RAB37, MTRNR2L2, CPLX2, BARHL1, GLRA1, CHGB, L1CAM, RANBP3, MTRNR2L8, SCRT1, SCRT2, EPHA10, SNAP25, MAPK8IP2, WDR74, NTSR2, PCNA, STX16, HEMK2,
SIRT4, XKR6, HPCA, LEMD3, GCFC2, PTPRS, MMP24, CDIP1, LHFPL5, DTD2, IKZF3, ABCC6, KDM3A, PMS2, AIMP2, GDAP1L1, MED23, KCNK12, CHRNB2, HES3, H4C12, SRRM3, UNC80, SST, RBM28,
SLC39A3, OGDHL, DNAJC6, KANSL3, SLC7A6OS, PRMT7, EVI5, NBPF1, ENOSF1, RMND5A, HDAC4, TEFM, GTF3A, MFF, NOC3L, KATNA1, EIF4A3, SPOP, PEX3, ADAT2, SCFD1, USP14, KLF11, RABGGTA, HBQ1,
NPPB, HDAC2, CDK5RAP1, ODC1, VGF, VWC2L, SAMD9L, CCDC92B, NDUFAF5, ESF1, EPM2A, WDR36, DIABLO, CEP295, E2F6, MARCHF4, UTP11, NSFL1C, SAYSD1, CMTR2, UBE2Q1, PTP4A2, CYB5R4, RNF130, DNAJC11,
H4C11, C14orf119, ACIN1, SEZ6, DCP1A, TIGD1, EIF4E2, CNPPD1, PSMF1, PIGF, CRIPT, CCNL1, DHDDS, LOC112694756, TSPAN10, NPLOC4, RAD54L2, TMEM106B, POLE4, GTF3C3, DCAF10, PET117, KAT14, RSPH3, BRMS1L,
SVOP, GINS1, SLC12A5, GRM1, MTF2, IPO4, CDCA7, COPS7B, SNRPB2, TMEM242, SLC45A4, RRP1B, HSF2BP, DPY19L4, EXD1, CTNNB1, CHP1, ZNF84, LRRC37A3, PRKDC, MCM4, LCLAT1, POLR3E, HMGA1, POLR2J3,
PCMTD2, SLC25A21, SNF8, HEATR5A, AGPS, CERS6, ATP5F1E, TRIP4, STMN3, PLEKHM3, SLC44A1, NRL, DHRS4L2, DCAF11, ANKRD36C, PHF3, ZFYVE27, DDX1, ZNF337, NUBP1, AATF, SNRPB, PPP1R3C, SLBP, DYNLT2,
RPS7, ERMARD, STK25, SLC25A36, TCAIM, PTDSS1, MTERF3, ACYP2, NUF2, SNX5, MRPL44, MGME1, COPS8, CCDC124, RFC1, EFCAB13, GTF2H2C_2, GTF2H2C, MIPOL1, METTL9, SRSF6, LRRC59, AAR2, AARS2, SLC35F5,
HSPE1-MOB4, HSPE1, HSPD1, FANCL, POLG2, LONP2, FRA10AC1, ABCC11, ATP5MC2, ANKRD36, SCGN, PCNX4, COMMD1, CNPY3, CCT4, LAMP1, ABCA3, RPL31, PRMT5, HECTD1, ACAD9, ZNF292, EBAG9, RBM18, MRRF,
LTV1, GPCPD1, CPPED1, TYW2, PGBD5, PIK3R3, LUC7L, NDUFS3, KBTBD4, THNSL1, SLC25A10, PGRMC2, INTS12, GSTCD, FUS, LRP2BP, GOT2, CHGA, ANKRD37, LMCD1, FITM2, ARL6IP1, MOB4, TMEM181, SCAND1,
NME1-NME2, NME1, STX18, PMVK, GZF1, PKIG, PEX39, SCAMP5, CDC73, ZNF23, SRSF2, MFSD11, ZC3H6, RAD50, SOS1, SNX17, NCOA5, EIF2B4, EAPP, USP30, CHRM4, ATIC, USPL1, HMGB1, WASHC2C,
POLR2D, MRPL58, ITFG2, ARFGAP3, TSEN15, GGA2, DR1, UGGT1, COPS6, SLC35A3, IRF9, FAM228B, CCDC43, ZSCAN30, ZNF219, PHF20, MRPL40, HIRA, XKR9, TINF2, LACTB2, DNMT3A, CFL2, MIA2, TM9SF1,
NOL7, AIP, TMEM186, PMM2, CPQ, MTMR2, PSME4, PNPT1, WTAP, SOD2, RWDD1, HDDC2, DHX40, PUM2, DMAP1, NEURL2, GMCL1, CTSA, ANAPC11, ALYREF, ABT1, SACK1D, MARCHF7, VAPB, RRN3,
PSMD14, SUPT3H, RBM12, HAAO, GCA, CPNE1, MPZL3, ALKBH3, XPO5, TVP23B, TARS3, POLH, SGF29, LSM2, ACTL6B, H4C15, H4C14, ZNF473, VRK3, HS1BP3, SLC25A13, NME6, TMEM230, RAP2B, THOC3,
XRN2, RALGAPA1, MRPL21, IGHMBP2, GTF2H2, GOPC, BUD13, STAT1, RIOK2, RPL10A, PSMD3, GORASP2, TRIM44, RBSN, MPHOSPH10, MCEE, COQ2, CALM1, PIGO, CSTF1, AURKA, ANKAR, NUP54, NDUFS7, CBFA2T2,
TMX3, STXBP6, PTPRN, FAM3C, FAAH, CCDC102B, LATS1, ZSCAN26, TRMT61B, TOMM5, RANBP2, PLEKHG4, TOP3B, RAE1, FTCDNL1, DUS1L, DNAJC10, THUMPD2, STT3B, DNAJB4, TRA2B, NUP153, NFKBIA, MRTFB, MMAA,
WDR43, RBBP9, DNAJA2, DNAH14, C10orf88, VPS4A, TMX4, TRMT6, RBL1, PALB2, MCM8, EIF2B3, DCTN5, STEAP1, SMIM8, RMDN2, PRORP, PPP2R3C, NDUFAB1, DDX11, RIF1, SP5, SF3A2, RWDD3, PLEKHJ1,
MRPS5, GDI2, BMS1, TCFL5, SF3B6, NAA20, TBC1D13, SEC23A, PEDS1-UBE2V1, PEDS1, MTX2, MTIF2, PMS1, ORMDL1, NPRL2, FANCD2, DNPH1, CYB561D2, NSUN5, PDE1C, EIF2S2, FAABTP, PRKRA, PJVK, HOMEZ,
HES6, FOXRED2, FAM227B, ERLEC1, DTWD1, ASB3, WASHC1, NHLRC1, CCNC, ARL2BP, MAT2A, DENND6A, ATAD2B, AP3S2, ZNF451, WASHC4, PARL, H4C3, CWC25, TACO1, ING5, HEXD, FBXO33, AMZ2, USP40,
NOP14, GRK4, ARL8B, SAR1B, DPY30, MYO1B, CENPA, ANKRD36B, MRPL3, IDH3B, FAM177A1, CTDSPL, ATXN1L, AP1G2, ZCCHC7, USP37, CNOT9, CENPS-CORT, CENPS, ZFR, NHEJ1, KIF16B, CCDC83, ZNF843, GDAP1,
SMIM26, FMNL3, ROMO1, NUS1, NFS1, MANBAL, BCL7B, XYLB, TPH2, SRP19, RNF103, POLR2C, G2E3, HAPSTR1, ALG1, KLHL20, ZNG1B, ACTR5, ZNF783, EDC4, CNTRL, C5, MAPK14, HERPUD1, WDFY1,
TRMO, RAMAC, GINS3, AGMAT, RNF149, ZGPAT, ARFRP1, RPS3A, MRPL38, FOXJ3, CRLS1, ZNF770, TOMM22, TAF1B, PIGU, EIF2D, RBKS, MICU2, BABAM2, ZNF341, RDH14, POMZP3, GJA10, ACBD6, VCPKMT,
CSE1L, ATR, SMG1, BIRC6, UBOX5, MAP1LC3B, KRI1, GNPDA2, FRG1, FBXO31, FASTKD5, CNBP, VTA1, STAT3, PFN4, NMBR, MRPL39, VRK2, OPA1, ZCCHC3, TTC4, TSN, PSMA1, POLR3B, MED31,
C17orf100, TOB2, CDK5RAP3, ANKEF1, VPS29, TRPC4AP, TASOR, RAD9B, MSL2, C2orf69, ANK1, PSMD12, NAE1, H3C3, ENO1, DRG2, CDC27, AHI1, ZNF425, ZNF398, THUMPD3, TATDN3, PLCB1, NSL1, KAT5,
CCZ1B, RHOT2, NFE2L2, NFAT5, KCTD13, DUS2, DDX28, FAM168B, COX18, COQ9, CIAPIN1, CCDC88A, TUBGCP3, SF3A3, GFPT1, FDXR, DDX19A, ATG10, VPS16, UNC50, SNAP47, RAB5IF, PCED1A, MARCHF8, JMJD4,
GEMIN7, EP400, CYP27A1, COA5, PSMD9, MRPL53, HPD, CTR9, TTPAL, TMEM18, TBC1D32, RUSF1, FERMT1, WDR11, CIMIP6, AKAIN1, TRMT11, SMARCD2, YTHDF1, TOB1, POLR1B, SKP1, PGD, KIF15, KIAA1143,
HNRNPA1L2, H1-2, FKBP9, FBXO4, TRAK2, STRADB, PTCD1, HASPIN, FZD5, CPSF4, TOMM34, SEH1L, PLD6, NUP107, NUDT4, L3HYPDH, JKAMP, SUMF2, RPL5, RBM45, NEK3, MRS2, EXOSC6, APMAP, AHCY,
TM2D1, SULT6B1, RBL2, NGLY1, MEMO1, CEBPZOS, USP31, PYGB, LRRC57, KPNA2, HAUS2, AKAP10, ZSWIM7, TTC19, RPP38, PRPF6, MBIP, GALK2, FAM133B, ANO10, ABHD5, TRDMT1, SDR39U1, REXO5, NT5DC1,
LDAH, GPN1, ETAA1, ERI2, CCDC121, ABCB6, VPS25, TANK, SNRPD1, SEZ6L2, PSMD6, CRNKL1, CFAP61, ASPHD1, ARL5A, GGACT, CASC3, RPP21, KMT2C, ABCF1, VSNL1, TSEN54, TAP2, PPARD, OXA1L,
NR3C1, NANP, MED4, KIAA1958, FAN1, CASKIN2, HSDL2-AS1, BRWD1, XRCC5, TTLL4, STMP1, SPTLC1, SECISBP2L, HINT3, AURKAIP1, ALDOA, TAF3, RTF2, OXSM, H3-3B, DTX2, DNAJC19, CUL9, CPNE4, GOSR2,
CISD1, ADPRS, TDP2, SPOPL, SIRT5, NECAP2, AQR, ACOT13, ZCWPW1, NAGK, MEPCE, FBXL17, DBI, CHEK1, C2orf76, SDCBP, SCOC, MFSD1, EIF3CL, EIF3C, ZNF343, UCHL3, TPRKB, SUGP2, SETD9,
INPP1, COMMD6, ARMC6, ZNF721, UBE2D3, TBCD, PIGG, NCOA3, ERCC6L2, CTSH, CISD2, AK2, RNF227, NOL11, LOC100287896, LIPT2, GEMIN2, CLK1, WDR35, TTC32, SURF6, LDHA, ESCO1, CHAMP1, ATXN2L,
ARPP19, TTI1, SCNN1G, RPRD1B, PKP4, HUS1, HBS1L, C1orf53, WDR33, TOX4, TMEM101, SRP54, RAB2B, PHF1, PDK1, TSLIG3B, DCP1B, CRBN, MARS2, FAAP20, DUS4L-BCAP29, DUS4L, COG5, CLEC16A, TTC21B,
PYURF, PIGY, KRR1, IQUB, HERC3, FAM120B, CC2D1A, BRME1, ZBTB45, SLC33A1, SEC24C, PSMD7, NXF1, NOB1, AGA, VAMP5, USP15, TTC7A, SDHAF3, MXD1, MCFD2, FOXN2, EXD2, YEATS4, TM9SF4,
PCID2, OSBPL8, H4C4, CUL4A, JPT1, DUSP28, DHRS4, C16orf46, ANKMY1, ZC3H15, LSM8, LAMTOR5, GSTA4, ATRN, THAP5, SIK2, MRPL19, MPHOSPH6, MFAP3, MC1R, HLCS, GLS, FAM114A2, DNAJB9, RSL1D1,
RPS19, RBAK-RBAKDN, RBAK, LRRC58, HEXA, EDEM2, AFF4, ZFPM1, SNAPC5, PPP1CB, GTPBP10, FANCA, DPP8, DARS1, PDXDC1, NUP62, MOGAT1, IL4I1, DNAJC27, CCDC146, ATP6V1B2, ATF5, WFDC3, THOC1, SRSF1,
SMARCAL1, SECISBP2, MTHFD1L, HAUS4, EPS8, EPHX2, DYNC2I1, DNTTIP1, CEP131, AGBL3, ZNF2, TMEM268, TBCEL-TECTA, TBCEL, PBRM1, GNL3, BLOC1S6, ACTR3, RAB4A, ACSL3, NUP85, NDUFAF1, NBN, HSF4, H1-4,
DENR, ZFP1, SCAPER, QTGAL, ZNF326, THADA, SRP68, NDUFV2, METTL8, HEXB, ETNK1, EFTUD2, DHX9, DCAF17, COG7, CEP68, DNAAF19, ASCC3, VARS1, TOM1L1, PANK2, LOC389831, L3MBTL1, HM13, GRIA2,
ESYT3, DYNC1I2, BTG3, ATP6V1C1, AGFG1, TRMU, TP53RK, SLC30A9, SEC13, SCAF11, KIF21A, THTPA, NFATC4, MTCH1, CCDC91, RIMOC1, ZNF529, SPATC1L, SMIM10L1, RNASEH1, PRH1-TAS2R14, PBLD, METTL5, HNRNPH3, DEF6,
ATG16L1, PSME3, MCUR1, MCOLN1, KNOP1, ZKSCAN2, UBR2, SLC35H1, RPS15A, RNF166, RABL2B, R3HCC1, PDIA6, EEA1, CTU2, CPSF1, COX16, CLN5, C19orf53, UCKL1, TOP1, RLF, PARK7, CENPBD1P, ZNF248
